Gene list: Protein Kinase Activator Activity (GO:0030295)
Species: Homo sapiens
Database: Enrichr library GO Molecular Function 2026
Set type: genes annotated to a Gene Ontology molecular function
Resource: http://www.geneontology.org/

Genes (104):
- TOPBP1 (DNA topoisomerase II binding protein 1)
- CCND1 (cyclin D1)
- SPDYA (speedy/RINGO cell cycle regulator family member A)
- DDX3X (DEAD-box helicase 3 X-linked)
- CALM3 (calmodulin 3)
- MAPRE3 (microtubule associated protein RP/EB family member 3)
- TPX2 (TPX2 microtubule nucleation factor)
- SRC (SRC proto-oncogene, non-receptor tyrosine kinase)
- PAK2 (p21 (RAC1) activated kinase 2)
- RICTOR (RPTOR independent companion of MTOR complex 2)
- IQGAP1 (IQ motif containing GTPase activating protein 1)
- MADD (MAP kinase activating death domain)
- MAP3K20 (mitogen-activated protein kinase kinase kinase 20)
- NBN (nibrin)
- CNOT12 (CCR4-NOT transcription complex subunit 12)
- AXIN1 (axin 1)
- MOB1A (MOB kinase activator 1A)
- WNK1 (WNK lysine deficient protein kinase 1)
- NEK9 (NIMA related kinase 9)
- STAP1 (signal transducing adaptor family member 1)
- INSR (insulin receptor)
- RHEB (Ras homolog, mTORC1 binding)
- CCND3 (cyclin D3)
- ERBB3 (erb-b2 receptor tyrosine kinase 3)
- MTCP1 (mature T cell proliferation 1)
- CAB39L (calcium binding protein 39 like)
- GHRL (ghrelin and obestatin prepropeptide)
- AFAP1L2 (actin filament associated protein 1 like 2)
- GRM5 (glutamate metabotropic receptor 5)
- TAOK1 (TAO kinase 1)
- MLST8 (MTOR associated protein MLST8)
- IRGM (immunity related GTPase M)
- IGF2 (insulin like growth factor 2)
- SAMD15 (sterile alpha motif domain containing 15)
- TCL1B (TCL1 family AKT coactivator B)
- CCDC88A (coiled-coil and HOOK domain protein 88A)
- EPO (erythropoietin)
- MAP2K2 (mitogen-activated protein kinase kinase 2)
- CD24 (CD24 molecule)
- EGFR (epidermal growth factor receptor)
- WNT11 (Wnt family member 11)
- ETAA1 (ETAA1 activator of ATR kinase)
- MOB3B (MOB kinase activator 3B)
- TAOK2 (TAO kinase 2)
- STRADB (STE20 related adaptor beta)
- MOB3C (MOB kinase activator 3C)
- STK11 (serine/threonine kinase 11)
- STRADA (STE20 related adaptor alpha)
- RPLP1 (ribosomal protein lateral stalk subunit P1)
- MAP2K1 (mitogen-activated protein kinase kinase 1)
- FAM20A (FAM20A golgi associated secretory pathway pseudokinase)
- SPRY2 (sprouty RTK signaling antagonist 2)
- MOB2 (MOB kinase activator 2)
- MARK2 (microtubule affinity regulating kinase 2)
- PRKAG2 (protein kinase AMP-activated non-catalytic subunit gamma 2)
- MAPK8IP2 (mitogen-activated protein kinase 8 interacting protein 2)
- PDE8A (phosphodiesterase 8A)
- DBF4 (DBF4-CDC7 kinase regulatory subunit)
- MOB3A (MOB kinase activator 3A)
- DUSP19 (dual specificity phosphatase 19)
- GPRC5B (G protein-coupled receptor class C group 5 member B)
- DAB2IP (DAB2 interacting protein)
- FERMT2 (FERM domain containing kindlin 2)
- CALM2 (calmodulin 2)
- ALS2 (alsin Rho guanine nucleotide exchange factor ALS2)
- GPRC5C (G protein-coupled receptor class C group 5 member C)
- AGAP2 (ArfGAP with GTPase domain, ankyrin repeat and PH domain 2)
- PARP16 (poly(ADP-ribose) polymerase family member 16)
- NRG1 (neuregulin 1)
- MOB1B (MOB kinase activator 1B)
- CALM1 (calmodulin 1)
- CAB39 (calcium binding protein 39)
- GPRC5D (G protein-coupled receptor class C group 5 member D)
- SAV1 (salvador family WW domain containing protein 1)
- TCL1A (TCL1 family AKT coactivator A)
- DBF4B (DBF4B-CDC7 kinase regulatory subunit)
- MT3 (metallothionein 3)
- RGCC (regulator of cell cycle)
- MAP3K12 (mitogen-activated protein kinase kinase kinase 12)
- RHEBL1 (RHEB like 1)
- CCND2 (cyclin D2)
- GPRC5A (G protein-coupled receptor class C group 5 member A)
- PIM1 (Pim-1 proto-oncogene, serine/threonine kinase)
- CD40LG (CD40 ligand)
- ABI1 (abl interactor 1)
- DELE1 (DAP3 binding cell death enhancer 1)
- CDK5R1 (cyclin dependent kinase 5 regulatory subunit 1)
- DAXX (death domain associated protein)
- LTF (lactotransferrin)
- RPTOR (regulatory associated protein of MTOR complex 1)
- IL6ST (interleukin 6 cytokine family signal transducer)
- GCN1 (GCN1 activator of EIF2AK4)
- STK4 (serine/threonine kinase 4)
- MAP3K13 (mitogen-activated protein kinase kinase kinase 13)
- PRKCD (protein kinase C delta)
- PARP6 (poly(ADP-ribose) polymerase family member 6)
- TAB1 (TGF-beta activated kinase 1 (MAP3K7) binding protein 1)
- ABL1 (ABL proto-oncogene 1, non-receptor tyrosine kinase)
- RAD50 (RAD50 double strand break repair protein)
- STK3 (serine/threonine kinase 3)
- ERCC6 (ERCC excision repair 6, chromatin remodeling factor)
- NCKAP1L (NCK associated protein 1 like)
- GHR (growth hormone receptor)
- PARP8 (poly(ADP-ribose) polymerase family member 8)
